mirror movements 4
Xenopus laevis, Alliance of Genome Resources disease annotations

A congenital mirror movement disorder that has material basis in heterozygous mutation in the NTN1 gene on chromosome 17p13.

Identifier: DOID:0070638
Synonyms: MRMV4
Parent terms: is a autosomal dominant disease; is a congenital mirror movement disorder; is a Dyskinesias
Evidence codes: IEA electronic annotation

Associated genes (2):
- ntn1.L (netrin 1 L homeolog): implicated via orthology, IEA based on NTN1 (Hsa)
- ntn1.S (netrin 1 S homeolog): implicated via orthology, IEA based on NTN1 (Hsa)
